Organism: Mus musculus
Source: Gene Ontology annotations
Aspect: molecular function
Evidence codes: EXP inferred from experiment; IBA biological aspect of ancestor; IDA direct assay; IEA electronic annotation; ISO sequence orthology; ISS sequence or structural similarity

Genes annotated directly (4):
- Acss1 (acyl-CoA synthetase short-chain family member 1): enables, IDA PMID:11150295; IEA
- Acss3 (acyl-CoA synthetase short-chain family member 3): enables, IEA; ISS; IBA; ISO
- Acsm3 (acyl-CoA synthetase medium-chain family member 3): enables, EXP PMID:11470804; IEA
- Acss2 (acyl-CoA synthetase short-chain family member 2): enables, IDA PMID:11150295; IEA

GO term: propionate-CoA ligase activity
Catalysis of the reaction: ATP + propanoate + CoA = AMP + diphosphate + propanoyl-CoA.
Identifier: GO:0050218
Parent terms: is a short-chain fatty acid-CoA ligase activity
